microRNA set: Hypoglossal Nerve Injuries
Species: Mus musculus
Database: miEAA, MNDR mature

microRNAs (1):
mmu-miR-124-3p
